long-term memory
Drosophila melanogaster, Gene Ontology annotations

The memory process that deals with the storage, retrieval and modification of information a long time (typically weeks, months or years) after receiving that information. This type of memory is typically dependent on gene transcription regulated by second messenger activation.

Identifier: GO:0007616
Parent terms: is a memory
Aspect: biological process
Evidence codes: IDA direct assay; IEP expression pattern; IGI genetic interaction; IMP mutant phenotype; TAS traceable author statement

Genes annotated directly (79):
- Adf1 (Adh transcription factor 1): involved in, TAS PMID:11741030
- amn (amnesiac): involved in, TAS PMID:12671643
- Appl (beta amyloid protein precursor-like): involved in, IDA PMID:21248128; IMP PMID:25609621
- arm (armadillo): involved in, IMP PMID:24035392
- armi (armitage): involved in, IMP PMID:16413491
- arr (arrow): involved in, IMP PMID:24035392
- ATP6AP2 (ATPase H+ transporting accessory protein 2): involved in, IMP PMID:26376863
- Atx2 (Ataxin-2): involved in, IMP PMID:24344294; IMP PMID:29772202
- be (ben): involved in, IMP PMID:19144841
- bsk (basket): involved in, IGI with hiw PMID:23063437
- CaMKII (Calcium/calmodulin-dependent protein kinase II): involved in, IMP PMID:16413491; IMP PMID:22323813; IMP PMID:23543616
- CASK (CASK): involved in, IMP PMID:23543616
- cer (crammer): involved in, IMP PMID:15269770
- CG10375 (uncharacterized protein): involved in, IMP PMID:41615743
- CG1910 (uncharacterized protein): involved in, IMP PMID:21490205
- CG4612 (uncharacterized protein): involved in, IMP PMID:26638074
- CG5541 (uncharacterized protein): involved in, IMP PMID:19144841
- cher (cheerio): involved in, IMP PMID:20190856
- CrebB (Cyclic-AMP response element binding protein B): involved in, TAS PMID:14515157; IMP PMID:15470148; IDA PMID:17145505; IEP PMID:23904617; 2 more
- dbr (debra): involved in, IMP PMID:21991383
- Ddc (Dopa decarboxylase): involved in, IGI with Hn PMID:22323813
- dikar (dikar): involved in, IMP PMID:21490205
- dome (domeless): involved in, IMP PMID:21518857
- Dysb (Dysbindin): involved in, IMP PMID:22049342
- eas (easily shocked): involved in, TAS PMID:12671643
- EcR (Ecdysone receptor): involved in, IMP PMID:19342482
- Elp1 (Elongator complex protein 1): involved in, IMP PMID:29545390
- Elp3 (Elongator complex protein 3): involved in, IMP PMID:29545390
- fabp (fatty acid binding protein): involved in, IMP PMID:21298037
- Fmr1 (Fragile X messenger ribonucleoprotein 1): involved in, IMP PMID:18776892; IMP PMID:20463240; IMP PMID:22993428; IMP PMID:24344294
- for (foraging): involved in, IMP PMID:17640898
- G9a (G9a): acts upstream of, IMP PMID:21245904
- Gclm (Glutamate-cysteine ligase modifier subunit): involved in, IMP PMID:21490205
- Gld2 (GLD2 poly(A) polymerase): involved in, IMP PMID:18780789
- gry (gryzun): involved in, IMP PMID:21490205
- HDAC4 (Histone deacetylase 4): involved in, IMP PMID:24349558
- hiw (highwire): involved in, IMP PMID:23063437
- Hn (Henna): involved in, IGI with Ddc PMID:22323813
- hop (hopscotch): involved in, IMP PMID:21518857
- klg (klingon): involved in, IMP PMID:19104051; IMP PMID:21490205
- kra (krasavietz): involved in, IMP PMID:12593794; TAS PMID:12593811; IMP PMID:21490205
- meng (meng-po): involved in, IMP PMID:29473541
- mGluR (metabotropic Glutamate Receptor): involved in, IMP PMID:23720628
- mir-276a (mir-276a stem loop): involved in, IMP PMID:23536094
- mld (molting defective): involved in, IMP PMID:19342482
- Mob2 (Mob2): involved in, IMP PMID:21490205
- mol (moladietz): involved in, IMP PMID:21490205
- mura (murashka): involved in, IMP PMID:21490205
- N (Notch): involved in, IMP PMID:15220476; IGI with klg PMID:19104051; IMP PMID:23904617
- neur (neuralized): involved in, IMP PMID:18794519
- Nf1 (Neurofibromin 1): involved in, IMP PMID:20668197
- Nmdar1 (NMDA receptor 1): involved in, IMP PMID:15823532; IMP PMID:17982450; IGI with Nmdar2 PMID:22323813; IMP PMID:22681692
- Nmdar2 (NMDA receptor 2): involved in, IMP PMID:17982450; IGI with Nmdar1 PMID:22323813
- orb2 (orb2): involved in, IMP PMID:17965711; IMP PMID:22284910; IMP PMID:23083740; IMP PMID:26095367; 1 more
- osk (oskar): involved in, TAS PMID:12593811
- per (period): involved in, IMP PMID:15522971; IMP PMID:22323813
- Pkc98E (Protein C kinase 98E): involved in, IMP PMID:23904617
- pst (pastrel): involved in, IMP PMID:21490205
- Ptp10D (Protein tyrosine phosphatase 10D): involved in, IMP PMID:17442824
- pum (pumilio): involved in, TAS PMID:12593811; IMP PMID:21490205
- pxb (pxb): involved in, IMP PMID:21490205
- Scamp (scamp): involved in, IGI with be PMID:19144841
- Socs36E (Suppressor of cytokine signaling at 36E): involved in, IMP PMID:21518857
- spoon (spoonbill): involved in, IMP PMID:17690248
- sra (sarah): involved in, IMP PMID:14668437
- Src64B (Src oncogene at 64B): involved in, IMP PMID:21490205
- Stat92E (Signal-transducer and activator of transcription protein at 92E): involved in, IMP PMID:21518857
- stau (staufen): involved in, TAS PMID:12593811
- Su(H) (Suppressor of Hairless): involved in, IMP PMID:19863271
- svr (silver): involved in, IMP PMID:20386952
- teq (Tequila): involved in, IMP PMID:16902143; IMP PMID:22323813
- Tob (Transducer of ERBB2): involved in, IMP PMID:24523662
- Tomosyn (tomosyn): involved in, IMP PMID:22042858
- Ube3a (Ubiquitin protein ligase E3A): involved in, IMP PMID:18701717
- uex (unextended): acts upstream of positive effect, IMP PMID:33242000
- upd1 (unpaired 1): involved in, IMP PMID:21518857
- vsg (visgun): involved in, IMP PMID:21490205
- wg (wingless): involved in, IMP PMID:24035392
- wnd (wallenda): involved in, IGI with hiw PMID:23063437
